microRNA set: AF127577.11
Species: Homo sapiens
Database: miEAA, NPInter mature

microRNAs (1):
- hsa-miR-106a-3p
